Glucose-dependent insulinotropic receptor (GPR119)
Therapeutic Target Database, successful target

Gene: GPR119
Synonyms: GPR119; G-protein coupled receptor 119
Class: GPCR rhodopsin
Function: Receptor for the endogenous fatty-acid ethanolamide oleoylethanolamide (OEA) and lysophosphatidylcholine (LPC). Functions as a glucose-dependent insulinotropic receptor. The activity of this receptor is mediated by G proteins which activate adenylate cyclase. Seems to act through a G(s) mediated pathway.

Drugs by highest clinical status
Approved: Guanfacine extended release (agonist)
Phase 2: DS-8500 (modulator); SAR-260093 (agonist); GSK1292263 (modulator)
Phase 1: BMS-903452 (modulator); APD-597 (agonist); DA-1241
Discontinued in Phase 1: APD668 (agonist)
Terminated: PSN821 (agonist)
Investigative: AS1269574 (agonist); RO-5212651 (agonist); AS-1907417 (agonist); PMID21273063C58 (agonist); PMID21939274C2 (agonist); PSN632408 (agonist); lysophosphatidylethanolamine (agonist); oleoyl-lysophosphatidylcholine (agonist); PMID21536438C36j (agonist); MBX-3254 (modulator); 1-oleoyl glycerol (agonist); 1-palmitoyl-lysophosphatidylcholine (agonist); 2-oleoyl glycerol (agonist); PMID21939274C1 (agonist); PMID21310611C3 (agonist); PMID21536438C20f (agonist); PMID21444206C3a (agonist); PMID21444206C23 (agonist); 1-stearoyl-lysophosphatidylcholine (agonist); PSN375963 (agonist); PMID21444206C3j (agonist); LC34AD3 (agonist); (S)-N-oleoyltyrosinol (agonist); SEA (agonist); AR231453 (agonist); PMID22545772C42 (agonist); (R)-N-oleoyltyrosinol (agonist); PMID21273063C1 (agonist); PMID21444206C8g (agonist); PMID21273063C36 (agonist); AR-7947 (modulator); lysophosphatidylinositol (agonist); N-oleoylethanolamide (agonist)
